Dugesia ryukyuensis: curated Gene Ontology annotations
Source: UniProt-GOA
Evidence codes: EXP inferred from experiment; IDA direct assay; IMP mutant phenotype; ISS sequence or structural similarity

peroxisomal matrix (cellular component, GO:0005782)
- daao (D-amino acid oxidase): located in, ISS

oocyte development (biological process, GO:0048599)
- daao: involved in, IMP PMID:24434168

regulation of gonad development (biological process, GO:1905939)
- daao: involved in, IMP PMID:24434168

D-amino-acid oxidase activity (molecular function, GO:0003884)
- daao: enables, IDA PMID:24434168

glycine oxidase activity (molecular function, GO:0043799)
- daao: enables, EXP PMID:24434168
